regulation of establishment or maintenance of cell polarity
Candidozyma auris, Gene Ontology annotations

Any process that modulates the frequency, rate or extent of the specification, formation or maintenance of anisotropic intracellular organization or cell growth patterns.

Identifier: GO:0032878
Parent terms: is a regulation of cellular process
Regulates: regulates establishment or maintenance of cell polarity
Child terms with annotated genes: regulation of establishment or maintenance of bipolar cell polarity (8); regulation of establishment of cell polarity (2); regulation of establishment or maintenance of cell polarity regulating cell shape (9)
Aspect: biological process
Evidence codes: IEA electronic annotation

Genes annotated directly: acts upstream of or within, IEA (5):
B9J08_001776, B9J08_002896, B9J08_000269, B9J08_003132, B9J08_004456

Further genes annotated to more specific terms (10):
- RHO1 (Rho family GTPase RHO1)
- B9J08_002497
- B9J08_000984
- B9J08_000822
- B9J08_002053
- B9J08_000288
- B9J08_003868
- TAO3
- B9J08_003241
- B9J08_004116
